Organism: Homo sapiens
Source: GenCC gene-disease validity submissions

Genes (1):
- ADRB1 (adrenoceptor beta 1): limited (autosomal dominant, PanelApp Australia) PMID:31473062 PMID:34716504

Disease: short sleep, familial natural, 2
Identifier: MONDO:0020786
